# Diffuse Mixed-Cell Lymphoma

Organism: Homo sapiens
Source: Harmonizome dataset DisGeNET Gene-Disease Associations
Set type: disease
Association: gene-disease associations curated from genetic association studies
Measurement: genetic association by data aggregation from genome-wide association and other genetic association studies

Genes (21):
BCL10, BCL2, BCL6, BHMT, CASP10, CBS, CHEK2, CSF2, CSF3, CYP2E1, EPHX1, FPGS, HLA-DRB1, IFNA2, MTHFR, PRF1, RAD54B, RAD54L, SHMT1, TFRC, TYMS

Link: https://www.disgenet.org/browser/0/1/0/C0079757
